# detection of chemical stimulus involved in sensory perception

Organism: Mus musculus
Source: Gene Ontology annotations
Aspect: biological process
Further genes annotated only to more specific terms: 1194
Evidence codes: IDA direct assay; IMP mutant phenotype; ISO sequence orthology

The series of events in which a chemical stimulus is received and converted into a molecular signal as part of sensory perception.

Genes annotated directly (4):
- Or5ar1 (olfactory receptor family 5 subfamily AR member 1): involved in, IMP PMID:29659735
- Or4e2 (olfactory receptor family 4 subfamily E member 2): involved in, IDA PMID:25901328; IMP PMID:29659735
- Or2c1 (olfactory receptor family 2 subfamily C member 1): involved in, IDA PMID:25901328
- Asic3 (acid-sensing ion channel 3): acts upstream of or within, IMP PMID:11754838

Genes annotated directly: involved in, ISO (6):
Or5an10 Or5an1 Or5an1c Or5an11 Or5an1b Or5an9

Identifier: GO:0050907
Synonyms: sensory detection of chemical stimulus; sensory detection of chemical stimulus during sensory perception; sensory perception, sensory detection of chemical stimulus; sensory perception, sensory transduction of chemical stimulus; sensory transduction of chemical stimulus; sensory transduction of chemical stimulus during sensory perception
Parent terms: is a detection of chemical stimulus; is a detection of stimulus involved in sensory perception; part of sensory perception of chemical stimulus
Child terms with annotated genes: detection of chemical stimulus involved in sensory perception of smell (1146); detection of chemical stimulus involved in sensory perception of taste (54); detection of chemical stimulus involved in sensory perception of pain (4)
